DNA (cytosine-5-)-methyltransferase activity, acting on CpG substrates
Mus musculus, Gene Ontology annotations

Catalysis of the reaction: S-adenosyl-L-methionine + CpG (in DNA) = S-adenosyl-L-homocysteine + 5-MeCpG (in DNA).

Identifier: GO:0051718
Parent terms: is a DNA (cytosine-5-)-methyltransferase activity
Aspect: molecular function
Evidence codes: IBA biological aspect of ancestor; IDA direct assay; IEA electronic annotation; IMP mutant phenotype; TAS traceable author statement

Genes annotated directly (3):
- Dnmt1 (DNA methyltransferase 1): enables, TAS
- Dnmt3c (DNA methyltransferase 3C): enables, IDA PMID:27856912; IMP PMID:28854222; IDA PMID:39098534; IBA; 1 more
- Dnmt3b (DNA methyltransferase 3B): enables, IDA PMID:27856912; IBA; IEA
